eor-1 (U4PEC2)
Caenorhabditis elegans, GTRD 18.06

Method: at least one ChIP-seq meta-cluster of the factor in the promoter, -1000 to +100 bp from the transcription start site

Bound genes (1332):
21ur-10079, 21ur-10433, 21ur-10524, 21ur-10547, 21ur-10581, 21ur-10890, 21ur-11143, 21ur-11359, 21ur-11631, 21ur-12090, 21ur-12119, 21ur-12279, 21ur-1261, 21ur-12859, 21ur-13227, 21ur-1357, 21ur-13616, 21ur-13651, 21ur-13751, 21ur-13808, 21ur-14023, 21ur-14027, 21ur-14207, 21ur-14317, 21ur-14338,
21ur-14492, 21ur-14944, 21ur-15024, 21ur-15028, 21ur-15099, 21ur-15210, 21ur-1645, 21ur-1867, 21ur-2361, 21ur-356, 21ur-3962, 21ur-409, 21ur-4225, 21ur-6245, 21ur-6602, 21ur-6692, 21ur-6715, 21ur-6742, 21ur-7157, 21ur-7304, 21ur-7825, 21ur-8056, 21ur-8481, 21ur-8662, 21ur-8796,
21ur-8802, 21ur-8889, 21ur-9015, 21ur-936, 21ur-944, 21ur-9682, aakg-5, abtm-1, acin-1, aco-2, acs-19, acs-2, acs-4, act-1, act-2, adr-1, agt-2, AH9.7, aha-1, ahsa-1, ain-1, air-2, aka-1, akap-17A, akt-2,
aldo-1, alg-1, algn-10, allo-1, anr-43, apb-1, app-1, aps-1, aps-2, aps-3, arf-1, arp-11, arrd-21, asb-2, ash-2, atad-3, atg-9, atm-1, atp-1, atp-2, attf-2, attf-3, azin-1, B0207.6, B0228.t1,
B0334.12, B0336.12, B0348.10, B0350.73, B0350.80, B0350.84, B0350.t1, B0393.12, B0432.10, B0491.6, B0511.17, B0546.4, baf-1, bag-1, bath-36, bath-42, bcat-1, bet-2, bmy-1, bop-1, brc-1, btbd-10, bud-31, C01G10.7, C02F5.15,
C03A3.2, C04E7.7, C04E7.t1, C05C10.3, C05D11.13, C06A1.9, C06A5.3, C06B3.6, C06B3.7, C06G1.t1, C07A9.9, C07E3.15, C07H6.2, C08D8.3, C08D8.6, C08F8.13, C08F8.9, C09G9.1, C09H10.11, C09H10.13, C14A11.9, C14B9.10, C16A3.11, C16A3.15, C16B8.t2,
C16B8.t3, C16H3.3, C16H3.6, C16H3.t1, C17C3.22, C17G1.11, C17G1.12, C17G1.14, C17G1.9, C17H12.2, C17H12.31, C17H12.32, C17H12.35, C18B2.4, C18C4.17, C18D11.3, C23G10.7, C23H4.10, C23H4.11, C24A3.12, C24G6.10, C24G6.12, C24H12.4, C25A1.15, C26C6.12,
C26C6.13, C26C6.14, C26F1.13, C26F1.14, C26F1.3, C27C12.1, C27C12.4, C27D6.14, C27F2.9, C28G1.2, C28G1.9, C28G1.t1, C30C11.14, C30E1.9, C32D5.11, C33A11.2, C33A12.3, C33A12.4, C33G3.12, C33G3.t2, C34C12.2, C34C12.8, C34D4.4, C34E10.10, C34E11.14,
C36B1.16, C36E6.2, C36E8.11, C37A2.8, C37A2.t1, C37C3.16, C37C3.2, C37C3.9, C37H5.15, C37H5.16, C37H5.5, C40H1.7, C46C2.12, C46C2.2, C47E8.4, C49F8.10, C50B6.3, C50E3.5, C52B9.4, C52E4.7, C53C7.t1, C53C7.t2, C56C10.15, cab-1, cap-1,
cap-2, cblc-1, cbp-1, CC8.2, ccar-1, cct-1, cct-4, cct-7, cct-8, cdc-48.1, cdc-6, cdd-1, cdgs-1, cdk-12, cdk-5, cdk-7, cdkr-3, cebp-1, cebp-2, cec-1, cec-5, ced-5, ced-9, ceh-20, ceh-38,
cel-1, cept-2, cert-1, cest-24, cgh-1, chd-7, chmp-7, citk-1, cku-80, clh-5, clic-1, cls-2, cls-3, clsp-1, clu-1, cmtr-1, cnnm-2, cogc-2, coh-1, col-38, col-71, copb-2, copz-1, cox-14, cox-4,
cox-5A, cox-5B, cox-6A, cox-6B, cox-6C, cpt-2, crh-1, crh-2, crt-1, csb-1, ctf-4, cts-1, cul-4, cup-14, cup-2, cwf-19L2, cyb-1, cyc-2.1, cye-1, cyk-3, cyk-4, cyl-1, cyn-1, cyn-10, cyn-3,
cyn-4, cyn-7, czw-1, D1005.10, D1005.4, D1007.20, D1007.22, D2021.5, D2021.6, D2024.4, dad-1, dap-1, dcp-66, ddp-1, ddx-15, dgat-2, dhhc-10, dhhc-7, dhs-25, din-1, dkc-1, DL2.1, DL2.2, dli-1, dlk-1,
dnj-11, dnj-13, dnj-14, dnj-19, dnj-28, dnj-9, dnsn-1, dot-1.1, dpm-3, dpsm-1, dpy-22, dpy-23, dpy-27, dpy-30, drap-1, drh-2, drr-2, E01G4.3, E02D9.1, ears-2, ech-2, edc-4, eef-1A.1, eef-1A.2, eef-1B.1,
eef-1G, eef-2, eelo-1, eelo-2, EGAP1.1, egg-5, egl-21, ego-2, eif-2Bbeta, eif-2gamma, eif-3.B, eif-3.C, eif-3.D, eif-3.E, eif-3.I, eif-3.J, ekl-1, ekl-4, elo-1, elof-1, emb-1, emb-4, enee-1, enol-1, epc-1,
epg-6, epg-7, epn-1, erfa-1, exos-4.1, F01D4.5, F01G4.6, F02E9.5, F07C3.15, F07H5.4, F07H5.5, F08G12.3, F08G2.13, F08G2.5, F09A5.11, F09E5.11, F09E5.18, F09E5.3, F09E5.9, F09G2.14, F09G2.2, F10D7.5, F10E9.4, F10E9.5, F10E9.7,
F10G7.9, F12F6.13, F12F6.14, F13C5.2, F13D11.13, F13D11.9, F13G11.145, F13H6.15, F13H6.18, F13H8.2, F15G9.8, F15G9.t1, F15G9.t2, F16A11.8, F16B12.6, F17C11.15, F17C11.24, F17C11.4, F17E5.2, F17H10.1, F19B6.1, F19F10.11, F20D12.10, F20D12.12, F21C10.10,
F21D5.7, F22B3.16, F22D3.4, F22D3.7, F22E12.10, F22E12.9, F22F7.7, F25B4.4, F25D1.11, F25D7.11, F25D7.9, F26A3.4, F26E4.14, F26E4.16, F26F12.3, F26F2.7, F26F4.14, F28D1.13, F29A7.4, F29B9.11, F29C4.9, F29G9.10, F31D4.2, F32A11.1, F32D8.13,
F32D8.14, F32D8.5, F32E10.10, F33A8.11, F33C8.7, F33C8.9, F36A2.7, F36A2.9, F36H1.13, F37C4.5, F38A5.2, F38E1.6, F38E11.10, F38E11.9, F38G1.t2, F38H4.15, F39B2.14, F40F9.14, F42A9.11, F42D1.5, F42D1.7, F44E5.16, F44E5.4, F44E5.5, F44E7.13,
F44E7.14, F44E7.15, F44E7.17, F44E7.4, F44E7.9, F46B6.15, F46G11.19, F46G11.t1, F46G11.t2, F46H5.2, F47B7.10, F47B7.2, F47D12.9, F47G4.13, F48A11.4, F48C1.12, F52D10.12, F52D10.7, F52H2.10, F52H2.5, F52H2.t2, F53F10.7, F53H4.4, F54B11.5, F54C9.12,
F54C9.14, F54C9.16, F54C9.17, F54D10.5, F54D11.4, F54D5.18, F54D5.22, F54D5.7, F54D5.9, F54D8.7, F54E4.3, F54E4.5, F54E7.10, F54E7.11, F54F2.13, F54H12.9, F55C7.2, F55G7.6, F55G7.t2, F56A8.10, F56C11.3, F56C9.10, F56F3.10, F56F3.11, F56H11.11,
F57A10.2, F57A8.1, F57B10.17, F58A3.6, F58F12.1, F59F5.9, famh-136, fau-1, fbxb-58, fcd-2, fdx-2, fib-1, fipr-17, fkb-1, fkb-2, fkb-6, fkh-7, frm-10, ftt-2, fust-1, gad-1, gdh-1, gei-4, gex-3, gfi-3,
gldi-8, glit-1, gmeb-1, gmps-1, gpap-1, grld-1, gsox-1, gsp-2, gsy-1, gtbp-1, gyf-1, H03A11.8, H06I04.8, H06I04.9, H14E04.2, H28G03.2, H28G03.7, H28G03.8, H35N09.4, H35N09.t1, H35N09.t2, H37A05.6, H41C03.3, haf-3, har-1,
hat-1, hgap-2, his-37, his-61, his-62, his-72, hlh-30, hmg-1.1, hmg-1.2, hmg-11, hmgs-1, hpr-17, hpr-9, hrpa-1, hrpk-1, hrpu-1, hsp-1, hsp-110, hsp-6, hsp-60, hsp-70, hsp-90, hsr-9, hst-6, htz-1,
hxk-1, icd-1, icd-2, idh-1, ife-4, ifet-1, iff-2, ify-1, ile-2, ima-2, imb-1, imb-3, ins-39, ints-1, ints-4, ipla-6, ire-1, jhdm-1, jmjd-1.2, jmjd-4, jtr-1, jun-1, K01A2.10, K01G5.10, K01G5.11,
K02A4.11, K02A4.3, K02B9.6, K02B9.9, K02D10.8, K02D7.8, K02D7.t1, K03C7.11, K04B12.2, K04B12.8, K04D7.8, K04D7.9, K04F10.3, K04G7.1, K05C4.7, K06G5.6, K07C5.11, K07C5.13, K07C5.3, K07E3.1, K07E3.4, K08E5.10, K08E5.7, K08F11.7, K08F4.14,
K08F4.3, K10B2.4, K10B3.5, K10C3.10, K10D2.5, K11D2.4, K11H12.12, K11H12.13, K11H12.8, K12H4.5, kbp-4, kel-3, klp-18, knl-3, larp-1, lbp-9, lec-4, lect-2, lelo-4, let-607, lgg-1, lgg-2, lig-4, lin-15B, lin-23,
lin-28, lin-35, lin-38, lin-46, lin-53, lin-54, lin-7, lin-9, linc-108, linc-22, linc-27, linc-33, linc-78, linc-91, linc-92, lit-1, lnkn-1, lpd-2, lron-10, lsd-1, M01H9.3, M01H9.6, M02F4.t1, M02F4.t2, M03C11.3,
M28.13, M88.10, maa-1, mafr-1, malt-1, mans-3, mask-1, mbf-1, mbk-1, mcd-1, mce-1, mcm-3AP, mcrs-1, mdf-1, mdt-19, mdt-6, meic-1, mekk-3, melo-1, mes-6, met-1, mev-1, mex-1, mfsd-13.1, mgrn-1,
mif-4, mig-5, mir-353, mir-354, mir-392, mir-47, mir-4929, mir-52, mir-53, mir-54, mir-55, mir-5549, mir-5595, mir-56, mir-71, mir-8186.2, misc-1, miz-1, mnk-1, mog-4, mpdu-1, mpz-5, mrg-1, mrpl-17, mrpl-28,
mrpl-37, mrpl-49, mrpl-55, mrps-17, mrps-18C, mrps-21, mrps-7, mstr-1, mtcu-2, mtm-3, mut-15, myrf-1, nac-3, nape-1, nasp-2, ndab-2, ndk-1, ndrr-2, ndua-8, ndub-7, ndub-8, nduc-2, nduf-11, nfki-1, nfx-1,
nfya-1, nfyc-1, nhl-2, nhr-1, nhr-135, nhr-142, nhr-32, nhr-40, nhr-47, nhr-49, nipi-3, nlp-24, nlp-76, nmat-2, nol-10, nol-56, nos-3, nosr-1, npp-10, npp-12, npp-14, npp-20, npp-7, npp-8, npr-23,
nra-2, nra-3, nrde-2, nse-4, nsf-1, nspc-17, nssp-60, nst-1, ntl-11, ntl-2.1, nucb-1, num-1, nuo-1, nurf-1, oaz-1, oga-1, orc-5, ostf-4, otub-2, pab-1, pabp-2, par-2, pas-4, pas-5, pbrm-1,
pcmd-1, pcn-1, pde-12, pdhk-2, pdi-3, pdi-6, pdr-1, pdtf-1, pek-1, perm-3, pfd-1, pfd-3, pgk-1, phb-1, phb-2, phm-2, picd-1, pifk-1B, pigm-1, pir-2, pisy-1, pkg-2, plin-1, plp-2, plrg-1,
pola-1, polh-1, popl-1, ppgn-1, pph-4.1, ppk-3, ppm-1.A, ppm-1.H, ppm-2, pqbp-1.2, pqn-21, pqn-51, pqn-59, pqn-70, pqn-87, prel-3, prmt-1, pro-1, prp-19, prp-40, prp-8, prpf-4, ptp-4A2, ptr-24, ptrn-1,
puf-9, R01B10.7, R03G8.4, R04D3.t2, R04D3.t3, R04E5.9, R04F11.2, R04F11.5, R05F9.14, R06C1.10, R06C1.4, R06C1.8, R07E3.4, R07E5.7, R08D7.4, R08D7.8, R106.8, R107.5, R10E11.10, R11.t1, R11.t2, R11.t3, R12C12.13, R12C12.6, R12E2.18,
R13A5.7, R13G10.5, R151.11, R151.12, R166.7, R186.3, R186.8, R31.7, rab-18, rab-3, rab-5, rab-7, rad-23, rae-1, ran-1, ran-5, rbc-2, rbf-1, rbg-1, rbg-3, rbm-25, rbm-26, rbm-39, rbr-2, rcat-1,
rde-10, rde-3, rde-4, rde-8, rfc-4, rfp-1, rga-8, rgs-4, rheb-1, rib-2, rme-1, rme-4, rnf-1, rnp-6, rom-4, romo-1, rpb-11, rpb-3, rpl-10a, rpl-11.2, rpl-12, rpl-13, rpl-15, rpl-17, rpl-18,
rpl-18A, rpl-21, rpl-22, rpl-23, rpl-24, rpl-27A, rpl-28, rpl-29, rpl-3, rpl-30, rpl-31, rpl-32, rpl-34, rpl-35, rpl-36, rpl-36A, rpl-37A, rpl-39, rpl-41.2, rpl-5, rpl-6, rpl-7A, rplp-0, rpn-12, rpn-13,
rpn-2, rpn-3, rpn-5, rpn-9, rpr-1, rps-10, rps-12, rps-13, rps-14, rps-15, rps-15A, rps-17, rps-18, rps-19, rps-20, rps-21, rps-23, rps-24, rps-26, rps-27, rps-27A, rps-28, rps-3, rps-3A, rpsa-1,
rpt-1, rpt-2, rpt-4, rpt-6, rsl-24D1, rsp-1, rsp-2, rsp-3, rsp-6, rsp-7, rtw-5, rund-1, ruvb-2, sac-2, sax-1, sax-2, sbt-1, scc-1, scc-2, sco-1, scpl-3, scpr-1, sdha-1, sdz-35, sec-15,
sec-16A.2, sec-22, sec-24.1, sec-3, sec-61.A, sec-61.B, sec-61.G, seip-1, serp-1.1, set-16, set-21, set-26, set-4, sgt-1, simr-1, sir-2.2, ska-3, slrp-1, sls-2.1, sls-2.2, sls-2.4, sls-2.8, smgl-2, sms-2, smu-1,
smy-2, sna-3, snrp-40.1, snu-13, sor-3, spas-1, spc-1, spcs-2, spin-4, spk-1, sqd-1, sqrd-1, sqv-3, srh-16, srh-2, srpa-68, srr-10, stau-1, sti-1, sucl-1, supr-1, swp-1, swsn-3, swsn-6, syd-2,
syf-2, sym-4, T01B4.7, T01B4.t1, T01C8.9, T04C10.7, T04C10.8, T04C10.9, T04C12.18, T04C12.24, T04F8.2, T06D8.9, T06G6.13, T06G6.15, T07E3.4, T09F3.6, T10B5.13, T10B5.3, T10B5.4, T19C3.11, T20D4.13, T20F7.1, T23B12.6, T23F11.10, T23H2.3,
T24B8.12, T24B8.7, T24H10.1, T24H10.11, T25C12.6, T26E3.13, T26G10.1, T27A8.8, T27F2.6, T28B11.1, T28B11.14, T28B11.17, T28B11.18, T28B8.1, T28C12.10, T28F4.1, taf-11.3, taf-12, taf-4, tag-280, tag-281, tag-340, tag-342, tag-353, tag-77,
tasp-1, tatn-1, tba-2, tbb-1, tbc-11, tbc-14, tctn-1, tent-5, tex-2, tftc-1, thoc-5, thoc-7, tiar-1, tiar-2, tif-1A, tim-1, timm-17B.1, timm-23, tin-9.2, tmbi-4, tmem-107, tomm-20, tos-1, tpan-1, trap-1,
trap-2, trap-3, tre-1, trpp-9, tsn-1, tsp-21, tsr-2, ttc-7, tub-2, twk-5, txdc-9, ubc-6, ubc-9, ubql-1, ucr-1, ucr-2.2, uggt-1, ugt-50, unc-1, unc-112, unc-115, unc-14, unc-16, unc-40, unc-50,
unc-69, unc-76, unc-80, uncp-18, urm-1, uso-1, usp-4, vbh-1, VF15C11L.1, VF15C11L.2, vha-1, vha-13, vha-15, vha-3, vha-8, vig-1, vps-2, vps-32.1, vps-4, vps-51, vps-60, vps-72, W01A8.2, W01D2.3, W01D2.7,
W01D2.9, W01G7.4, W02C12.4, W03C9.5, W03F8.4, W04D2.4, W05B2.8, W06B11.7, W06B11.9, W06H8.15, W06H8.5, W08E12.7, W09B6.4, wapl-1, WBGene00016041, WBGene00017915, WBGene00195249, wdr-5.1, wht-3, wip-1, wshc-2, wve-1, wwp-1, xbp-1, xbx-6,
Y110A7A.24, Y111B2A.12, Y111B2A.34, Y15E3A.8, Y17G9B.5, Y18D10A.3, Y18D10A.4, Y22D7AL.10, Y24D9A.10, Y24D9A.9, Y34B4A.15, Y34D9A.8, Y37A1B.330, Y37A1B.331, Y37A1B.332, Y37A1B.337, Y37E11AM.2, Y37E3.21, Y37E3.22, Y37E3.27, Y38A10A.10, Y38A10A.8, Y38F2AL.10, Y38F2AL.12, Y38F2AL.8,
Y38F2AR.16, Y39A1A.28, Y39E4B.6, Y39G10AR.11, Y39G8B.2, Y41D4B.4, Y41E3.459, Y43F8B.2, Y43F8C.22, Y46E12BL.2, Y46E12BL.9, Y46G5A.40, Y47D3A.1, Y47H9C.8, Y48A6B.3, Y48B6A.18, Y48B6A.21, Y48B6A.23, Y48C3A.20, Y48C3A.25, Y48G8AL.13, Y48G8AL.17, Y48G8AL.18, Y49F6B.2, Y53C12B.1,
Y53F4B.47, Y54G11A.17, Y54G11A.2, Y55F3AR.2, Y55F3BR.15, Y55F3BR.19, Y57A10A.38, Y57E12AL.1, Y57E12AL.6, Y57G11C.3, Y59A8B.24, Y59A8B.37, Y61A9LA.10, Y65B4BR.10, Y67D2.2, Y69A2AR.38, Y71F9AL.19, Y71F9AL.9, Y71G12B.13, Y71G12B.35, Y71G12B.37, Y71G12B.44, Y71H2AM.20, Y71H2AM.3, Y73B6BL.29,
Y75B12B.16, Y75B12B.3, Y75B8A.23, Y75B8A.31, Y77E11A.7, Y94H6A.10, Y94H6A.3, ZC13.1, ZC239.6, ZC477.3, ZC506.1, zfp-1, zfp-3, zfr-1, zip-1, zip-9, ZK1290.22, ZK1290.5, ZK20.8, ZK20.9, ZK484.11, ZK484.6, ZK546.19, ZK593.13, ZK593.14,
ZK637.14, ZK637.6, ZK829.13, ZK867.14, znf-782, ztf-7, zyg-11
